Organism: Homo sapiens
Source: ChEA3 tissue library, adipose
Content: genes co-expressed with the factor in samples of this tissue

Co-expressed genes (300):
EPB41L2 ABLIM1 GABRE KLHL3 DMTF1 OGA EZH1 ANKRD29 AFDN PLEKHH2 ZNF662 SHE DDX17 ZMAT1 RNPC3 ADGRF5 CEP68 NKTR PECAM1 CNTNAP3B LAMA3 SORBS1 POGZ PRPF3 AQP7
DENND11 PNISR ARHGEF7 SUN1 COL25A1 DGKE CASP10 GATAD1 STARD9 TRIM66 PREX2 ITSN1 MTUS1 NTRK2 A2M ARHGEF6 DPY19L2P1 SNX1 POLI PTPRB MYO5C EFCAB14 RBM5 ABCA5 LVRN
TRIM52 AGO4 FLT1 TACC1 PER3 FNBP4 SEC31B ITGA1 PARM1 ZNF704 CDS2 EPAS1 COBLL1 TNRC6A PALMD GOLGA8N SHROOM4 LDB2 APBB2 DPY19L2 JAM2 RRN3P1 TEK ERG ZNF33A
SPARCL1 DIPK2B BTNL9 FREM1 TCF4 N4BP2L1 ZNF224 FOXJ3 CARD8 SENP7 GHR FGD5 TAL1 SLC25A27 NEK3 FLI1 CEP126 CACHD1 MRTFB MYCT1 DDHD2 MARF1 RCOR3 SH3BGRL2 N4BP2L2
GIMAP8 MTURN CD93 MT-ND5 EEF2K CD34 ITSN2 ABLIM3 TENM1 ZNF366 KHDC4 PTPRM ECHDC2 DOCK9 IKBKB DSC2 STAT5B KDR MT-ND1 FAM13A AMY2B PRKCH SLC60A1 GPRASP1 LRRC8C
ADAM22 CFLAR UACA ATG14 RIMKLB LRCH1 NHLRC3 AIF1L SESTD1 ALG13 NR2C2 CD46 RBM6 TRMT10B MSS51 CTNND1 GIMAP6 DNM3 MARK1 MAGI1 ZNF326 TMC7 EIF4E3 AC013461.1 NLRP1
CEP95 GOLGA8A UPF3A CD300LG MEOX2 SIK2 F8 MASP2 USP4 FRY CRY2 DSG2 RNF180 GOLGA6L5P PPP1R3E ARGLU1 SV2B ECM2 KAT2B ZNF83 ANKRD10 RBM26 CYYR1 FIGN C6orf141
NOVA1 ENPP4 KIAA1671 CALM1 KLF11 CDH5 DNAAF9 SRSF4 LUC7L2 NR1D2 CENATAC MT-CO1 ADGRL4 RGS22 SMARCA2 LUC7L3 RNF38 NCBP3 CEP112 ZNF160 EMCN MYSM1 ARPIN RBBP6 ENOSF1
HERC2P9 CAT CCDC191 MYO6 MT-ND4 RBM25 INTS3 RBMS2 MAN2A2 KDM7A BICRAL SRSF11 YTHDC1 SEMA6A ZNF514 NPIPB5 CHRDL1 TSHZ2 ABCA10 UBAP1L PIK3CB SLC6A16 DAPK2 BCL2 GNAL
ITIH5 GOLGA8J RP11-693N9.2 STX7 SRSF5 GLCCI1 WSB1 ABO PPP1R9A TTLL3 FAXDC2 PGM5 AHSA2P SP1 RAPGEF5 ARID4A ZNF789 FMNL2 FRA10AC1 LNX1 PKP4 EBF1 PPP4R1L REV1 S1PR1
PCMTD1 SEC14L1 MOB3B DCAF5 OGT CSDE1 MFSD6 PARP6 POU6F1 PDE2A GBP4 KMT5B KLHDC1 SCN11A RCSD1 SH3D19 STX16 WWP1 LGALS8 MYOM1 ALDH2 TXNIP DDX42 RASGRF2 ZNF700
ATOSA CNTNAP3 HLA-E KDM3A ARHGAP21 ATP8A1 HPS4 GAB3 XAF1 DMAP1 SELENOP C1orf115 PDZD2 CTD-2224J9.8 HECW2 ST8SIA4 AFF1 NDRG2 PAN2 MPDZ TARBP1 NOSTRIN AR ZNF204P DYNC1LI2

Transcription factor: KLF8 (KLF transcription factor 8)
